negative regulation of endothelial cell proliferation
Homo sapiens, Gene Ontology annotations

Any process that stops, prevents, or reduces the rate or extent of endothelial cell proliferation.

Identifier: GO:0001937
Synonyms: down regulation of endothelial cell proliferation; down-regulation of endothelial cell proliferation; downregulation of endothelial cell proliferation
Parent terms: is a regulation of endothelial cell proliferation; is a negative regulation of epithelial cell proliferation
Regulates: negatively regulates endothelial cell proliferation
Child terms with annotated genes: negative regulation of blood vessel endothelial cell proliferation involved in sprouting angiogenesis (26); negative regulation of vascular endothelial cell proliferation (25)
Aspect: biological process
Evidence codes: IBA biological aspect of ancestor; IDA direct assay; IEA electronic annotation; IMP mutant phenotype; ISS sequence or structural similarity; TAS traceable author statement

Genes annotated directly (37):
- SYNJ2BP (synaptojanin 2 binding protein): involved in, IMP PMID:24025447
- ACVRL1 (activin A receptor like type 1): involved in, IEA
- ATOH8 (atonal bHLH transcription factor 8): involved in, IMP PMID:24463812
- PRL (prolactin): acts upstream of, IDA PMID:23619365
- MIR16-1 (microRNA 16-1): involved in, IDA (results in division of vein endothelial cell) PMID:21885851
- CNMD (chondromodulin): involved in, IBA
- RGCC (regulator of cell cycle): involved in, IDA PMID:19652095
- PTPRM (protein tyrosine phosphatase receptor type M): involved in, IMP PMID:18566238
- SPARC (secreted protein acidic and cysteine rich): involved in, IDA PMID:12867428
- SCG2 (secretogranin II): involved in, TAS PMID:9473216
- TNF (tumor necrosis factor): involved in, IEA
- GDF2 (growth differentiation factor 2): involved in, IDA PMID:20406889
- CAV2 (caveolin 2): involved in, ISS; IBA
- MIR205 (microRNA 205): acts upstream of, IMP (occurs in endothelial cell; part of negative regulation of angiogenesis) PMID:23800974
- NF1 (neurofibromin 1): acts upstream of or within, IMP PMID:16648142 | involved in, IMP PMID:17404841
- CAV1 (caveolin 1): involved in, ISS; IBA
- SULF1 (sulfatase 1): involved in, IDA (happens during vascular endothelial growth factor receptor signaling pathway) PMID:16778174
- VASH1 (vasohibin 1): acts upstream of or within, IDA PMID:19204325 | involved in, IDA PMID:15467828
- ALOX5 (arachidonate 5-lipoxygenase): involved in, ISS; IEA
- MIR424 (microRNA 424): involved in, IDA (results in division of vein endothelial cell) PMID:21885851
- GHRL (ghrelin and obestatin prepropeptide): involved in, IDA PMID:15572208
- MIR503 (microRNA 503): involved in, IDA (results in division of vein endothelial cell; results in division of microvascular endothelial cell) PMID:21220732
- MIR21 (microRNA 21): involved in, IDA PMID:21347332; IDA PMID:23496142
- MIR22 (microRNA 22): involved in, IDA (results in division of adult endothelial progenitor cell) PMID:25323119
- TNMD (tenomodulin): involved in, IBA
- MIR146A (microRNA 146a): involved in, IDA PMID:23619365
- CXCR3 (C-X-C motif chemokine receptor 3): involved in, IDA PMID:12782716
- THBS1 (thrombospondin 1): acts upstream of or within, IDA PMID:16150726 | involved in, IMP PMID:17413041; IDA PMID:17996481; IBA; IEA
- ENG (endoglin): involved in, IMP PMID:18974388
- APOE (apolipoprotein E): involved in, IDA PMID:9685360
- STAT1 (signal transducer and activator of transcription 1): involved in, IMP PMID:16585190
- ATP5IF1 (ATP synthase inhibitory factor subunit 1): involved in, IDA PMID:15528193
- AIMP1 (aminoacyl tRNA synthetase complex interacting multifunctional protein 1): involved in, IDA PMID:11741979
- ATP5F1A (ATP synthase F1 subunit alpha): involved in, IMP PMID:10077593
- APOH (apolipoprotein H): involved in, IDA PMID:17872974
- NR2F2 (nuclear receptor subfamily 2 group F member 2): acts upstream of, IMP PMID:19210544
- KRIT1 (KRIT1 ankyrin repeat containing): involved in, IMP PMID:20616044

Shown not to apply (1):
- MIR92A1 (microRNA 92a-1): involved in, IDA PMID:19460962

Complexes and other annotated entities (1):
- microRNA mir-223: involved in, IDA (part of cellular response to vascular endothelial growth factor stimulus; part of cellular response to fibroblast growth factor stimulus) PMID:24044949

Further genes annotated to more specific terms (40):
- CCL2 (C-C motif chemokine ligand 2)
- COL4A3 (collagen type IV alpha 3 chain)
- DLL4 (delta like canonical Notch ligand 4)
- FLT1 (fms related receptor tyrosine kinase 1)
- IL12A (interleukin 12A)
- IL12B (interleukin 12B)
- MEF2C (myocyte enhancer factor 2C)
- MIR126 (microRNA 126)
- MIR129-1 (microRNA 129-1)
- MIR132 (microRNA 132)
- MIR133B (microRNA 133b)
- MIR149 (microRNA 149)
- MIR152 (microRNA 152)
- MIR15A (microRNA 15a)
- MIR15B (microRNA 15b)
- MIR193A (microRNA 193a)
- MIR20B (microRNA 20b)
- MIR222 (microRNA 222)
- MIR2355 (microRNA 2355)
- MIR24-1 (microRNA 24-1)
- MIR26A1 (microRNA 26a-1)
- MIR29C (microRNA 29c)
- MIR30B (microRNA 30b)
- MIR30E (microRNA 30e)
- MIR329-1 (microRNA 329-1)
- MIR342 (microRNA 342)
- MIR34A (microRNA 34a)
- MIR361 (microRNA 361)
- MIR410 (microRNA 410)
- MIR483 (microRNA 483)
- MIR487B (microRNA 487b)
- MIR492 (microRNA 492)
- MIR494 (microRNA 494)
- MIR495 (microRNA 495)
- MIR497 (microRNA 497)
- MIR98 (microRNA 98)
- MMRN2 (multimerin 2)
- NGFR (nerve growth factor receptor)
- PDCD10 (programmed cell death 10)
- PPARG (peroxisome proliferator activated receptor gamma)
